Transcription factor: CREBL2 (cAMP responsive element binding protein like 2)
Species: Homo sapiens
Database: ChEA3, Enrichr query co-occurrence library
Content: the 300 genes that most often appear with the factor in gene lists submitted for enrichment analysis

Co-occurring genes (299):
NCOA3, CTDSP2, TXNIP, EGR1, PRNP, BHLHE40, CDKN1B, ITM2C, CREBRF, TSC22D3, CBX7, PXDN, HOOK2, DPYSL2, FOS, PIK3R1, SMAD7, TRAF3, PDPK1, POLR1G, KLHL24, HECA, SMIM29, BTG2, IL6ST,
DUSP16, SGK1, DDR2, STAT1, PLPP3, DUSP12, ABCA1, RORA, BTG1, LRIG1, DLEC1, CD55, FOSL2, DDIT4, SORL1, SESN1, SELENOP, CDKN1A, ZFP36L1, ADD3, CSTB, HOOK1, FADS1, KLF9, NDRG1,
PIK3IP1, TNFAIP3, HHAT, TGFBR2, ARID5B, DNPEP, MXI1, AHNAK, SERPINB8, UBL3, ZFP36L2, AURKB, INSIG1, NR3C1, MRTFA, TGFBR3, CPEB4, B3GNT2, CCND2, BACH2, PTP4A3, FANCA, ID2, MGLL, PDCD4,
ABLIM1, PNRC1, CRIM1, ALDH6A1, PIGU, ARRDC3, IRS2, CELSR1, PKN1, YPEL2, SMARCA2, LPIN1, SOX4, CCNG2, THBS1, FOXO3, FBXO32, PFKFB3, PLPPR3, EPHX1, ITM2B, FOXO1, ZCCHC24, CEBPB, TCP11L2,
EFNA2, VSIG2, NR3C2, PRKCSH, MAF, DUSP6, CITED2, ZBTB4, NOTCH2, GLUL, KLF4, S100A10, TIMP3, LIFR, NR1D2, GABARAPL1, PCMTD2, NR4A2, BCL6, TSC22D1, ARRB1, BCL2, FTH1, MTCH1, JUN,
LITAF, SATB1, GSN, MLF2, KLF6, YPEL5, ARHGAP18, CXCL10, ARHGEF3, MYLIP, NFIL3, TRIB1, SGMS1, PCDHB16, IRF1, PRXL2A, ARL4C, CHEK2, KAT2B, ID3, UTRN, EPRS1, GPNMB, CXCR4, ATP1B1,
JUNB, DPP4, SERINC3, CD9, VEGFA, EGR2, RETREG1, CHD6, GC, ITPR1, ERRFI1, EPAS1, GPR155, SLC46A3, SLC38A2, NFIB, HSD17B11, IGF1R, KLF12, CD44, TNS1, CTSD, SLC2A3, HIVEP2, SOCS2,
TIMP2, NUPR1, CCL2, PCMTD1, PINK1, BNIP3L, MTSS1, ALDH1A1, ETS1, FOXN3, MFSD6, RASGRP1, FOXP1, GNPDA1, PITPNC1, RGS2, SMAD3, PHACTR2, ATXN1, ENC1, KCTD12, ALDH2, CCPG1, DOCK9, ABAT,
ARL6IP5, CREM, AKT3, SLC7A11, ATP2B4, ZMAT3, TNS3, SORT1, ZMIZ1, PTGER4, ZFHX3, RHOB, UGCG, HBP1, FKBP5, NFKB1, PDK4, VLDLR, CADM1, NFIA, ANK1, MTUS1, NEAT1, GADD45A, ACSL1,
S100A11, CTSS, PRDM1, KLF10, ENPP5, CCND1, IFIT3, MITF, NFAT5, HMOX1, FCHO2, JAK2, MELTF, LGMN, CPEB3, DUSP5, IQGAP1, PRKACB, CELF2, LRP6, LDHB, ATOSA, SERINC1, GAS7, LGALS3,
ST6GAL1, ETS2, MARCKS, SPRED1, TINAGL1, MAP3K1, CDC42EP3, CCN2, MBNL1, AFF1, JADE2, FEM1C, ABHD2, MT2A, CD47, STOM, CAMK2N1, IRF8, PLSCR4, ALCAM, GBP2, OSER1, CREG1, VIM, IRF2BP2,
ZBTB38, APP, CAT, ITGA6, ETV5, SCARB2, SNN, RABGAP1L, SDC4, S1PR1, KLF3, CPM, SLFN5, NCOA1, CLU, BRWD1, ATF3, NFKBIA, SLC40A1, DHRS3, CALM1, MBNL2, NEURL1, IER3
